Relations of Homo sapiens LRPPRC in MSigDB transcription factor motif sets, through Pathway Commons

LRPPRC has its expression controlled by ESR1; ESRRA.